Gene set: Diseases of branched-chain amino acid catabolism
Species: Homo sapiens
Database: Harmonizome dataset Reactome Pathways 2024
Link: https://reactome.org/PathwayBrowser/#/R-HSA-9865118
Set type: pathway
Association: protein-pathway associations from curated pathways
Measurement: association by literature curation

Genes (13):
- ACAT1 (acetyl-CoA acetyltransferase 1)
- AUH (AU RNA binding methylglutaconyl-CoA hydratase)
- BCKDHA (branched chain keto acid dehydrogenase E1 subunit alpha)
- BCKDHB (branched chain keto acid dehydrogenase E1 subunit beta)
- BCKDK (branched chain keto acid dehydrogenase kinase)
- DBT (dihydrolipoamide branched chain transacylase E2)
- DLD (dihydrolipoamide dehydrogenase)
- ECHS1 (enoyl-CoA hydratase, short chain 1)
- HIBCH (3-hydroxyisobutyryl-CoA hydrolase)
- IVD (isovaleryl-CoA dehydrogenase)
- MCCC1 (methylcrotonyl-CoA carboxylase subunit 1)
- MCCC2 (methylcrotonyl-CoA carboxylase subunit 2)
- PPM1K (protein phosphatase, Mg2+/Mn2+ dependent 1K)
